Organism: Rattus norvegicus
Source: Gene Ontology annotations
Aspect: molecular function
Evidence codes: ISO sequence orthology

Genes annotated directly (3):
- Ccl25 (C-C motif chemokine ligand 25): enables, ISO
- Cxcl13 (C-X-C motif chemokine ligand 13): enables, ISO
- Ccl19 (C-C motif chemokine ligand 19): enables, ISO

GO term: CCR10 chemokine receptor binding
Binding to a CCR10 chemokine receptor.
Identifier: GO:0031735
Parent terms: is a CCR chemokine receptor binding
